CHOP-ATF4 complex (GO:1990617)
Mus musculus, miEAA, GO Annotations indirect mature

microRNAs (1):
mmu-miR-205-5p
